# normal cAMP level during glucose starvation

Organism: Schizosaccharomyces pombe
Source: PomBase single-locus phenotype annotations

A cell phenotype in which the amount of cyclic AMP measured in a cell during glucose starvation is normal (i.e. indistinguishable from wild type).

Genes whose perturbation gives this phenotype (1):
- pka1 (cAMP-dependent protein kinase catalytic subunit Pka1): pka1delta (deletion, Substance quantification) PMID:33829153

Identifier: FYPO:0001667
Synonyms: normal cAMP level during glucose depletion; normal cAMP level during glucose deprivation; normal cellular cAMP level during glucose starvation; normal cyclic AMP level during glucose starvation
Parent terms: is a normal cAMP level
